# Bromobenzene-2,3-oxide

Organism: Homo sapiens
Source: Harmonizome dataset HMDB Metabolites of Enzymes
Set type: metabolite
Association: protein-metabolite associations by manual literature curation
Measurement: association by literature curation

An epoxide that has formula C6H5BrO. (Chemical Entities of Biological Interest Ontology, CHEBI_34587)

Genes (20):
- EPHX1 (epoxide hydrolase 1)
- GSTA1 (glutathione S-transferase alpha 1)
- GSTA2 (glutathione S-transferase alpha 2)
- GSTA3 (glutathione S-transferase alpha 3)
- GSTA4 (glutathione S-transferase alpha 4)
- GSTA5 (glutathione S-transferase alpha 5)
- GSTK1 (glutathione S-transferase kappa 1)
- GSTM1 (glutathione S-transferase mu 1)
- GSTM2 (glutathione S-transferase mu 2)
- GSTM3 (glutathione S-transferase mu 3)
- GSTM4 (glutathione S-transferase mu 4)
- GSTM5 (glutathione S-transferase mu 5)
- GSTO1 (glutathione S-transferase omega 1)
- GSTO2 (glutathione S-transferase omega 2)
- GSTP1 (glutathione S-transferase pi 1)
- GSTT1 (glutathione S-transferase theta 1)
- GSTT2B (glutathione S-transferase theta 2B)
- MGST1 (microsomal glutathione S-transferase 1)
- MGST2 (microsomal glutathione S-transferase 2)
- MGST3 (microsomal glutathione S-transferase 3)

Link: http://www.hmdb.ca/metabolites/HMDB60446
